# Kinome_1140

Organism: Homo sapiens
Source: DSigDB
Evidence: kinase inhibitor profiling, Roche panel

Targets (5):
- PRKG2 (protein kinase cGMP-dependent 2): Ki 3.16228 nM; Ki 2.51189 nM
- ROCK2 (Rho associated coiled-coil containing protein kinase 2): Ki 3.16228 nM
- ROCK1 (Rho associated coiled-coil containing protein kinase 1): Ki 3.98107 nM; Ki 6.30957 nM
- PRKG1 (protein kinase cGMP-dependent 1): Ki 1.25893 nM; Ki 1.0 nM
- RPS6KA5 (ribosomal protein S6 kinase A5): Ki 7.94328 nM
